Organism: Danio rerio
Source: ZFIN single-gene phenotypes, by affected structure or process
Aspect: biological process

Genes whose perturbation gives this phenotype (140):
- opa1 (OPA1 mitochondrial dynamin like GTPase): (decreased process quality) AB + MO1-opa1 ZDB-PUB-130408-11
- satb1a (SATB homeobox 1a): (decreased magnitude) satb1a<a321/a321> ZDB-PUB-190402-7
- ildr1b (immunoglobulin like domain containing receptor 1b): (decreased process quality) AB + MO1-ildr1b ZDB-PUB-140706-15
- satb1b (SATB homeobox 1b): (decreased magnitude) satb1b<a322/a322> ZDB-PUB-190402-7
- cacnb2b (calcium voltage-gated channel auxiliary subunit beta 2b): (decreased magnitude) cacnb2b<a247/a247> ZDB-PUB-190402-7
- atat1 (alpha tubulin acetyltransferase 1): (disrupted) WT + MO1-atat1 ZDB-PUB-100929-8
- gria1b (glutamate ionotropic receptor AMPA type subunit 1b): (increased magnitude) gria1b<a377/a377> ZDB-PUB-190402-7; (increased magnitude) gria1b<a376/a376> ZDB-PUB-190402-7
- ush2a (Usher syndrome 2A (autosomal recessive, mild)): (decreased process quality) ush2a<hzu6/hzu6> ZDB-PUB-180923-3
- dmd (dystrophin): (process quality) WT + MO7-dmd ZDB-PUB-150529-2
- gabra1 (gamma-aminobutyric acid type A receptor subunit alpha1): (increased magnitude) gabra1<udm103/udm103> ZDB-PUB-181017-15
- cacna2d3 (calcium channel, voltage dependent, alpha2/delta subunit 3): (increased process quality) cacna2d3<sa16189/sa16189> ZDB-PUB-220715-8; (increased sensitivity of a process sensory perception of sound) cacna2d3<sa16051/sa16051> ZDB-PUB-220715-8; (increased sensitivity of a process response to auditory stimulus) cacna2d3<p177/+>; cacna2d3<sa16189/+> ZDB-PUB-220715-8; 17 more
- glra4a (glycine receptor, alpha 4a): (disrupted) WT + MO3-glra4a ZDB-PUB-180223-17
- robo3 (roundabout, axon guidance receptor, homolog 3 (Drosophila)): (disrupted) robo3<tw204/tw204>; j1229aGt ZDB-PUB-090616-24; (disrupted) robo3<tw204/tw204> ZDB-PUB-090616-24; (disrupted) robo3<tx209/tx209>; j1229aGt ZDB-PUB-090616-24
- chata (choline O-acetyltransferase a): (disrupted) chata<tf247/tf247> ZDB-PUB-080825-29; (disrupted) WT + MO2-chata ZDB-PUB-080825-29
- shisa9a (shisa family member 9a): (decreased magnitude) shisa9a<a218/a218> ZDB-PUB-190402-7
- dnm2a (dynamin 2a): (decreased process quality) AB + MO4-dnm2a ZDB-PUB-160205-3; (decreased process quality) AB + MO3-dnm2a ZDB-PUB-160205-3
- ntm (neurotrimin): (decreased magnitude) ntm<a308/a308> ZDB-PUB-190402-7
- grhl2b (grainyhead like transcription factor 2b): (decreased occurrence) grhl2b<tsu086Gt/tsu086Gt> (AB) ZDB-PUB-110603-18
- ambra1b (autophagy and beclin 1 regulator 1b): (decreased magnitude) ambra1b<a224/a224> ZDB-PUB-190402-7
- unm_p401: (increased occurrence) unm_p401<p401/p401> ZDB-PUB-180419-7; (increased sensitivity of a process sensory perception of sound) unm_p401<p401/p401> ZDB-PUB-180419-7
- ntrk2b (neurotrophic tyrosine kinase, receptor, type 2b): (increased process quality) ntrk2b<sa13660/sa13660> ZDB-PUB-190216-5
- foxg1a (forkhead box G1a): (increased magnitude) foxg1a<a266/a266> ZDB-PUB-190402-7
- shisa9b (shisa family member 9b): (decreased magnitude) shisa9b<a219/a219> ZDB-PUB-190402-7
- myo7aa (myosin VIIAa): (decreased occurrence) myo7aa<tc320b/tc320b> ZDB-PUB-201229-31
- shank3a (SH3 and multiple ankyrin repeat domains 3a): (process quality) WT + MO1-shank3a ZDB-PUB-100420-23
- nbeaa (neurobeachin a): (decreased occurrence) nbeaa<fh364/fh364> (AB/TU) ZDB-PUB-141209-8
- otud7b (OTU deubiquitinase 7B): (decreased magnitude) otud7b<a311/a311> ZDB-PUB-190402-7
- ahr2 (aryl hydrocarbon receptor 2): (process quality) ahr2<osu1/osu1> (SPF 5-D) ZDB-PUB-180302-7
- rsph9 (radial spoke head component 9): (process quality) rsph9<uw208/uw208> ZDB-PUB-161001-5; (process quality) rsph9<uw212/uw212> ZDB-PUB-161001-5
- cacnb2a (calcium voltage-gated channel auxiliary subunit beta 2a): (decreased magnitude) cacnb2a<a246/a246> ZDB-PUB-190402-7
- atp7a (ATPase copper transporting alpha): (process quality) atp7a<gw71/gw71> ZDB-PUB-180606-2
- grin2ab (glutamate ionotropic receptor NMDA type subunit 2A b): (increased magnitude) grin2ab<a279/a279> ZDB-PUB-190402-7
- zc4h2 (zinc finger, C4H2 domain containing): (decreased occurrence) WT + MO2-zc4h2 ZDB-PUB-190618-4
- fxr1 (FMR1 autosomal homolog 1): (increased magnitude) fxr1<a270/a270> ZDB-PUB-190402-7
- clrn2 (clarin 2): (disrupted) WT + CRISPR3-clrn2 + CRISPR4-clrn2 + CRISPR5-clrn2 + CRISPR6-clrn2 + CRISPR7-clrn2 ZDB-PUB-210128-7
- psen2 (presenilin 2): (increased process quality) psen2<ia52/ia52> ZDB-PUB-230212-25
- cep131 (centrosomal protein 131): (disrupted) WT + MO1-cep131 ZDB-PUB-170525-8
- akt3a (AKT serine/threonine kinase 3a): (decreased magnitude) akt3a<a229/a229> ZDB-PUB-190402-7
- mmp16b (matrix metallopeptidase 16b (membrane-inserted)): (decreased magnitude) mmp16b<a302/a302> ZDB-PUB-190402-7
- dolk (dolichol kinase): (increased magnitude) dolk<p420/+>; dolk<p421/+> ZDB-PUB-210602-11; (increased magnitude) dolk<p420/p420> ZDB-PUB-210602-11
- nrgna (neurogranin (protein kinase C substrate, RC3) a): (decreased magnitude) nrgna<a307/a307> ZDB-PUB-190402-7
- bbs4 (Bardet-Biedl syndrome 4): (disrupted) WT + MO3-bbs4 ZDB-PUB-170525-8
- oxr1b (oxidation resistance 1b): (decreased process quality) TU + MO1-oxr1b ZDB-PUB-220922-15
- pks1 (polyketide synthase 1): (decreased occurrence) pks1<mss101/mss101> (AB) ZDB-PUB-190613-8
- mbd5 (methyl-CpG binding domain protein 5): (decreased magnitude) mbd5<a212/a212> ZDB-PUB-190402-7; (increased magnitude) mbd5<a212/a212> ZDB-PUB-190402-7
- gjd1a (gap junction protein delta 1a): (process quality) gjd1a<fh436/fh436>; zf206Et (AB/TU) ZDB-PUB-170523-6; (latency) gjd1a<fh436/fh436>; zf206Et (AB/TU) ZDB-PUB-170523-6
- egr1: (decreased magnitude) egr1<a264/a264> ZDB-PUB-190402-7
- brf2 (BRF2 general transcription factor IIIB subunit): (increased process quality) AB + CRISPR1-brf2 + CRISPR2-brf2 + CRISPR3-brf2 ZDB-PUB-250415-11
- ryr1b (ryanodine receptor 1b (skeletal)): (process quality) ryr1b<z43/z43> ZDB-PUB-190807-14; (decreased magnitude) ryr1b<p414/p414> ZDB-PUB-210602-11; (delayed) ryr1b<p414/p414> ZDB-PUB-210602-11
- stx4 (syntaxin 4): (decreased process quality) AB/TU + MO1-stx4 ZDB-PUB-221115-8; (decreased process quality) AB/TU + MO2-stx4 ZDB-PUB-221115-8
- ache (acetylcholinesterase (Yt blood group)): (disrupted) ache<sb55/sb55> ZDB-PUB-020107-3
- slc26a2 (solute carrier family 26 member 2): (disrupted) AB + MO1-slc26a2 ZDB-PUB-150917-4
- nsfa (N-ethylmaleimide-sensitive factor a): (occurrence) nsfa<s364/s364> ZDB-PUB-090629-25
- arhgap1 (Rho GTPase activating protein 1): (decreased magnitude) arhgap1<a232/a232> ZDB-PUB-190402-7
- cyfip2 (cytoplasmic FMR1 interacting protein 2): (increased occurrence) cyfip2<p400/p400> ZDB-PUB-180419-7; (increased sensitivity of a process sensory perception of sound) cyfip2<p400/p400> ZDB-PUB-180419-7; (increased occurrence) cyfip2<p400/+>; cyfip2<tr230b/+> ZDB-PUB-180419-7; 3 more
- bcl11bb (BCL11 transcription factor B b): (increased magnitude) bcl11bb<a239/a239> ZDB-PUB-190402-7
- fmn2b (formin 2b): (delayed) WT + MO1-fmn2b ZDB-PUB-210702-3
- gramd1bb (GRAM domain containing 1Bb): (decreased magnitude) gramd1bb<a277/a277> ZDB-PUB-190402-7
- unm_p404: (increased sensitivity of a process sensory perception of sound) unm_p404<p404/p404> ZDB-PUB-180419-7; (increased sensitivity of a process sensory perception of sound) unm_p404<p405/p405> ZDB-PUB-180419-7; (increased occurrence) unm_p404<p405/p405> ZDB-PUB-180419-7; 3 more
- prdm12b (PR domain containing 12b): (increased magnitude) prdm12b<p419/p419> ZDB-PUB-210602-11
- plcl1 (phospholipase C like 1): (increased magnitude) plcl1<a323/a323> ZDB-PUB-190402-7
- unm_p402: (increased sensitivity of a process sensory perception of sound) unm_p402<p402/p402> ZDB-PUB-180419-7; (increased occurrence) unm_p402<p402/p402> ZDB-PUB-180419-7
- syngap1a (synaptic Ras GTPase activating protein 1a): (decreased magnitude) syngap1a<a370/a370> ZDB-PUB-190402-7
- glra1 (glycine receptor, alpha 1): (process quality) WT + MO2-glra1 ZDB-PUB-130923-7; (sporadic) WT + MO3-glra1 ZDB-PUB-130923-7; (process quality) WT + MO3-glra1 ZDB-PUB-130923-7; 1 more
- ambra1a (autophagy and beclin 1 regulator 1a): (decreased magnitude) ambra1a<a223/a223> ZDB-PUB-190402-7
- mylpfa (myosin light chain, phosphorylatable, fast skeletal muscle a): (decreased process quality) mylpfa<oz30/oz30> (AB) ZDB-PUB-200728-9; (decreased process quality) mylpfa<oz43/oz43> (AB) ZDB-PUB-200728-9
- sbno1 (strawberry notch homolog 1 (Drosophila)): (decreased magnitude) sbno1<a214/a214> ZDB-PUB-190402-7
- tmtc1 (transmembrane O-mannosyltransferase targeting cadherins 1): (increased magnitude) tmtc1<a351/a351> ZDB-PUB-190402-7
- cnnm2b (cyclin and CBS domain divalent metal cation transport mediator 2b): (decreased magnitude) cnnm2b<a258/a258> ZDB-PUB-190402-7
- hrh3 (histamine receptor H3): (disrupted) hrh3<uol1/uol1> ZDB-PUB-200804-2
- tle3a (TLE family member 3, transcriptional corepressor a): (decreased magnitude) tle3a<a349/a349> ZDB-PUB-190402-7
- shank3b (SH3 and multiple ankyrin repeat domains 3b): (process quality) WT + MO2-shank3b ZDB-PUB-100420-23
- grin2aa (glutamate ionotropic receptor NMDA type subunit 2A a): (increased magnitude) grin2aa<a280/a280> ZDB-PUB-190402-7
- chst12b.1 (carbohydrate sulfotransferase 12b, tandem duplicate 1): (decreased magnitude) chst12b.1<a253/a253> ZDB-PUB-190402-7
- grhl1 (grainyhead like transcription factor 1): (disrupted) AB + MO1-grhl1 ZDB-PUB-150422-3
- lrrn3a (leucine rich repeat neuronal 3a): (decreased magnitude) lrrn3a<a295/a295> ZDB-PUB-190402-7
- nfkb1 (nuclear factor of kappa light polypeptide gene enhancer in B-cells 1): (increased magnitude) nfkb1<a305/a305> ZDB-PUB-190402-7
- arnt2 (aryl hydrocarbon receptor nuclear translocator 2): (disrupted) arnt2<hi1715Tg/hi1715Tg> ZDB-PUB-090422-17
- lrp5 (low density lipoprotein receptor-related protein 5): (process quality) WT + MO5-lrp5 + MO6-lrp5 ZDB-PUB-170706-7
- foxg1b (forkhead box G1b): (increased magnitude) foxg1b<a267/a267> ZDB-PUB-190402-7
- glrbb (glycine receptor, beta b): (process quality) WT + MO2-glrbb ZDB-PUB-130923-7; (sporadic) WT + MO2-glrbb ZDB-PUB-130923-7
- tsnare1 (T-SNARE Domain Containing 1): (increased magnitude) tsnare1<a362/a362> ZDB-PUB-190402-7
- clcn3 (Cl-/H+ antiporter 3): (increased magnitude) clcn3<a251/a251> ZDB-PUB-190402-7
- kcna1a (potassium voltage-gated channel subfamily A member 1a): (increased magnitude) kcna1a<p410/p410> ZDB-PUB-210602-11; (increased magnitude) kcna1a<p181/p181> ZDB-PUB-210602-11; (increased magnitude) kcna1a<p181/+>; kcna1a<p410/+> ZDB-PUB-210602-11
- gria1a (glutamate ionotropic receptor AMPA type subunit 1a): (increased magnitude) gria1a<a375/a375> ZDB-PUB-190402-7
- tmem132e (transmembrane protein 132E): (delayed) TU + MO1-tmem132e ZDB-PUB-141022-7
- tle2c (TLE family member 2, transcriptional corepressor c): (increased magnitude) tle2c<a348/a348> ZDB-PUB-190402-7
- rbm24a (RNA binding motif protein 24a): (disrupted) rbm24a<sdu28/sdu28> ZDB-PUB-201011-7; (process quality) WT + MO6-rbm24a ZDB-PUB-210128-1
- cacng2a (calcium voltage-gated channel auxiliary subunit gamma 2a): (decreased process quality) AB + MO1-cacng2a ZDB-PUB-150717-9
- kmt2e (lysine methyltransferase 2E): (decreased magnitude) kmt2e<a226/a226> ZDB-PUB-190402-7
- sdhb (succinate dehydrogenase complex, subunit B, iron sulfur (Ip)): (decreased process quality) sdhb<rmc200/rmc200> (AB) ZDB-PUB-211025-32
- trrap (transformation/transcription domain-associated protein): (decreased process quality) trrap<zf3166/+> ZDB-PUB-190625-8; (decreased process quality) trrap<zf3166/zf3166> ZDB-PUB-190625-8
- gramd1ba (GRAM domain containing 1Ba): (decreased magnitude) gramd1ba<a278/a278> ZDB-PUB-190402-7
- srpk2 (SRSF protein kinase 2): (decreased magnitude) srpk2<a342/a342> ZDB-PUB-190402-7
- csmd1a (CUB and Sushi multiple domains 1a): (decreased magnitude) csmd1a<a255/a255> ZDB-PUB-190402-7
- shmt2 (serine hydroxymethyltransferase 2 (mitochondrial)): (decreased magnitude) shmt2<a329/a329> ZDB-PUB-190402-7; (increased magnitude) shmt2<a329/a329> ZDB-PUB-190402-7
- atxn7 (ataxin 7): (decreased magnitude) atxn7<a236/a236> ZDB-PUB-190402-7
- slc17a8 (solute carrier family 17 member 8): (arrested) slc17a8<vo1/vo1> ZDB-PUB-080309-24
- ca8 (carbonic anhydrase 8 (inactive)): (increased magnitude) ca8<a244/a244> ZDB-PUB-190402-7
- eya4 (EYA transcriptional coactivator and phosphatase 4): (disrupted) AB + MO2-eya4 ZDB-PUB-080922-14
- syngap1b (synaptic Ras GTPase activating protein 1b): (decreased magnitude) syngap1b<a371/a371> ZDB-PUB-190402-7
- clrn1 (clarin 1): (decreased occurrence) clrn1<cwr1003/cwr1003> ZDB-PUB-190518-5; (decreased occurrence) clrn1<cwr1004/cwr1004> ZDB-PUB-150717-4; (decreased occurrence) clrn1<cwr1002/cwr1002> ZDB-PUB-150717-4; 2 more
- cacna1c (calcium voltage-gated channel subunit alpha1 C): (decreased magnitude) cacna1c<a366/a366> ZDB-PUB-190402-7
- atp1b2b (ATPase Na+/K+ transporting subunit beta 2b): (disrupted) AB + MO4-atp1b2b ZDB-PUB-080922-14; (disrupted) AB + MO3-atp1b2b ZDB-PUB-080922-14
- slc6a9 (solute carrier family 6 member 9): (disrupted) slc6a9<te301/te301> ZDB-PUB-080826-34; (arrested) slc6a9<te301/te301> ZDB-PUB-080826-34
- tcf4 (transcription factor 4): (decreased magnitude) tcf4<a215/a215> ZDB-PUB-190402-7
- lrriq3 (leucine-rich repeats and IQ motif containing 3): (decreased magnitude) lrriq3<a227/a227> ZDB-PUB-190402-7
- ireb2 (iron responsive element binding protein 2): (decreased magnitude) ireb2<a287/a287> ZDB-PUB-190402-7
- akt3b (AKT serine/threonine kinase 3b): (decreased magnitude) akt3b<a230/a230> ZDB-PUB-190402-7
- elfn1b (extracellular leucine rich repeat and fibronectin type III domain containing 1b): (decreased magnitude) elfn1b<a217/a217> ZDB-PUB-190402-7
- nr3c1 (nuclear receptor subfamily 3, group C, member 1 (glucocorticoid receptor)): (increased process quality) nr3c1<s357/s357> ZDB-PUB-121102-24
- cacng2b (calcium voltage-gated channel auxiliary subunit gamma 2b): (decreased process quality) AB + MO1-cacng2b ZDB-PUB-150717-9
- borcs7 (BLOC-1 related complex subunit 7): (increased magnitude) borcs7<a240/a240> ZDB-PUB-190402-7
- col6a1 (collagen, type VI, alpha 1): (disrupted) AB + MO1-col6a1 ZDB-PUB-100330-28
- anp32e (acidic nuclear phosphoprotein 32 family member E): (increased magnitude) anp32e<a231/a231> ZDB-PUB-190402-7
- cnnm2a (cyclin and CBS domain divalent metal cation transport mediator 2a): (decreased magnitude) cnnm2a<a357/a357> ZDB-PUB-190402-7
- fpgt (fucose-1-phosphate guanylyltransferase): (increased magnitude) fpgt<a268/a268> ZDB-PUB-190402-7
- csmd3a (CUB and Sushi multiple domains 3a): (decreased magnitude) csmd3a<a254/a254> ZDB-PUB-190402-7
- chrna5 (cholinergic receptor, nicotinic, alpha 5): (increased magnitude) chrna5<a250/a250> ZDB-PUB-190402-7
- thoc1 (THO complex 1): (decreased process quality) zf106Tg + CRISPR1-thoc1 ZDB-PUB-200811-9
- tle3b (TLE family member 3, transcriptional corepressor b): (decreased magnitude) tle3b<a350/a350> ZDB-PUB-190402-7
- bcl11ba (BCL11 transcription factor B a): (increased magnitude) bcl11ba<a238/a238> ZDB-PUB-190402-7
- mmp16a (matrix metallopeptidase 16a (membrane-inserted)): (decreased magnitude) mmp16a<a301/a301> ZDB-PUB-190402-7
- slc44a4 (solute carrier family 44 member 4): (process quality) AB + MO1-slc44a4 ZDB-PUB-161226-1; (process quality) AB + MO2-slc44a4 ZDB-PUB-161226-1
- chm (CHM Rab escort protein): (disrupted) WT + MO1-chm ZDB-PUB-040216-2; (disrupted) chm<ru848/ru848> ZDB-PUB-040216-2
- luzp2 (leucine zipper protein 2): (decreased magnitude) luzp2<a353/a353> ZDB-PUB-190402-7
- fes (FES proto-oncogene, tyrosine kinase): (increased magnitude) fes<a265/a265> ZDB-PUB-190402-7
- elfn1a (extracellular leucine rich repeat and fibronectin type III domain containing 1a): (decreased magnitude) elfn1a<a216/a216> ZDB-PUB-190402-7
- unm_p403: (increased occurrence) unm_p403<p403/p403> ZDB-PUB-180419-7; (increased sensitivity of a process sensory perception of sound) unm_p403<p403/p403> ZDB-PUB-180419-7
- mad1l1 (mitotic arrest deficient 1 like 1): (increased magnitude) mad1l1<a296/a296> ZDB-PUB-190402-7
- chst12a (carbohydrate sulfotransferase 12a): (decreased magnitude) chst12a<a252/a252> ZDB-PUB-190402-7
- fus (FUS DNA/RNA binding protein): (disrupted) fus<sa15506/sa15506> ZDB-PUB-200508-10
- lrrn3b (leucine rich repeat neuronal 3b): (decreased magnitude) lrrn3b<a294/a294> ZDB-PUB-190402-7
- gjd2a: (latency) gjd2a<fh437/fh437>; zf206Et (AB/TU) ZDB-PUB-170523-6; (process quality) gjd2a<fh437/fh437>; zf206Et (AB/TU) ZDB-PUB-170523-6
- zgc:153521 (zgc:153521): (decreased magnitude) zgc:153521<a372/a372> ZDB-PUB-190402-7; (increased magnitude) zgc:153521<a373/a373> ZDB-PUB-190402-7; (decreased magnitude) zgc:153521<a373/a373> ZDB-PUB-190402-7; 1 more
- grm3 (glutamate metabotropic receptor 3): (decreased magnitude) grm3<a281/a281> ZDB-PUB-190402-7
- dcc (DCC netrin 1 receptor): (process quality) dcc<tm272b/tm272b> (TL) ZDB-PUB-190620-11; (process quality) dcc<tm272b/tm272b>; j1229aGt (TL) ZDB-PUB-190620-11; (process quality) dcc<ts239/ts239> (TL) ZDB-PUB-190620-11
- ush1c (Usher syndrome 1C): (disrupted) WT + MO1-ush1c ZDB-PUB-110719-25
- kars1 (lysyl-tRNA synthetase 1): (arrested) kars1<omf1/omf1> (NHGRI-1) ZDB-PUB-210629-14
- msrb3 (methionine sulfoxide reductase B3): (decreased process quality) AB + MO2-msrb3 ZDB-PUB-151028-7; (decreased process quality) AB + MO1-msrb3 ZDB-PUB-151028-7

Further genes annotated to more specific terms (18):
astn1, brinp2, cacna1ia, chrm4a, chrm4b, ep300a, ep300b, gigyf2, gpm6aa, gpm6ab, man2a2, ophelia, ptprfa, ptprfb, rgs6, satb2, snap91a, vrk2

Phenotype: startle response
An action or movement due to the application of a sudden unexpected stimulus.
Identifier: GO:0001964
Parent terms: is a response to external stimulus; is a neuromuscular process
Child terms with annotated genes: prepulse inhibition (53)
